four-way junction DNA binding
Danio rerio, Gene Ontology annotations

Binding to a DNA segment containing four-way junctions, also known as Holliday junctions, a structure where two DNA double strands are held together by reciprocal exchange of two of the four strands, one strand each from the two original helices.

Identifier: GO:0000400
Synonyms: Holliday junction binding
Parent terms: is a DNA secondary structure binding
Aspect: molecular function
Evidence codes: IBA biological aspect of ancestor

Genes annotated directly (1):
- rad51d (RAD51 paralog D): contributes to, IBA
